L-Ala-L-boroPro
Homo sapiens, Probes & Drugs

Targets (6):
- DPP8 (dipeptidyl peptidase 8): biochemical pActivity 5.18; cellular pActivity 8.3
- DPP9 (dipeptidyl peptidase 9): biochemical pActivity 5.52; cellular pActivity 8.91
- DPP4 (dipeptidyl peptidase 4): biochemical pActivity 8.7; cellular pActivity 9.34
- PREP (prolyl endopeptidase): biochemical pActivity 6.0
- FAP (fibroblast activation protein alpha): biochemical pActivity 4.89
- DPP7 (dipeptidyl peptidase 7): biochemical pActivity 6.45
